Set: Foretinib
Species: Homo sapiens
Database: KEA3, KinomeScan library
Content: kinases bound by a drug in KINOMEscan assays

Kinases bound (45):
MP2K5, EPHB6, NTRK1, CDK7, NTRK2, MST1R, NTRK3, PLK4, CSF1R, PGFRA, EPHA7, EPHA4, KIT, PTK6, EPHA2, DDR1, FLT4, MAP3K19, EPHB2, MET, STK10, LCK, EPHA6, EPHA5, RET,
MERTK, MKNK2, EPHA8, SLK, BLK, PGFRB, TIE1, TEK, VGFR1, EPHA1, DDR2, ABL1, FRK, FLT3, MAP4K5, TYRO3, HIPK4, LYN, EPHA3, AXL
